Transcription factor: ZNF709 (zinc finger protein 709)
Species: Homo sapiens
Database: ChEA3 tissue library, circulatory
Content: genes co-expressed with the factor in samples of this tissue

Co-expressed genes (300):
LRRTM4 ZNF564 GLRA3 INSL4 ZNF812P ZNF429 SUCLG2P4 RP11-64D22.1 SLC18A1 SLC22A25 CYP2E1 ZNF559 TBC1D32 AGGF1P8 ZNF420 POFUT3 SRP72P2 RP1-274L7.4 ZNF484 MFSD8 GAPDHP39 OR7A5 ZNF573 KLHL8 CCDC169
ZNF737 EPS15P1 SCG3 IQCF3 WFDC11 IGSF11 RBMS3 BMS1P2 PDXDC2P ZNF586 SULT1C5P GTF2F2P1 THUMPD1 ZNF626 PTPN2P1 CACNG2 RAD9B RGSL1 CASP14 VNN3P AC004980.9 RP11-157L3.11 RP11-578F21.1 SYT10 GGNBP1
HIBCH PPP5D1P SNX14 RPS4XP5 TBCK RP11-775J23.2 AP5M1 NPAP1 SYF2P2 FBXO3 RDH16 ZNF235 DYNAP PRDX3P1 SBSPON B3GAT1 RP11-574M7.1 ZNF667 RP11-391L3.5 POGLUT1 WSCD2 PXMP4 CLLU1 RPS7P15 RPL9P30
ZFR2 MYT1 ALPK1 TENT2 POTEC TMPRSS12 USP37 BTBD8 ZNF75D HTR3B VSX1 STRC EPPIN ZNF260 SHPRH DYDC2 RP11-646I6.3 AC008072.1 ATP8A2P3 CIMIP5 RP11-29O13.1 ZNF765 PABPC1P11 AKR1B15 CCDC171
PNPLA4 CACUL1 AP000866.1 CAPS2 PTCD3 ZNF529 PRR4 MTRFR HSF2 AP002962.1 GABRB3 PCCA SPTLC3 RP11-665C16.1 CEP97 HMGB3P9 SLC52A3 SSBP2 RP11-526A4.1 ZNF615 ZP2 ZFP14 DPY19L2P2 CIBAR1 CLHC1
HDAC1P2 RP11-380G5.3 ERVW-1 ZNF44 RP11-455G16.1 NRXN1 KCNV1 SMC1B ACSM2A MTERF1 ASCC1 ZNF100 ZNF536 BEST3 SCART1 ANKRD20A4P RP11-477G18.2 TRAPPC3L INSYN2A RP11-56B16.2 EFCAB6 IFT88 ADH4 LRRC49 CCDC122
DCAF13P3 FAM47E FYB2 PEX1 CYP46A1 TTC34 MARCHF7 AP3B2 RP11-444E17.6 POU5F1P5 CCDC90B TPRXL SYN3 ZNF555 ANKLE1 FAM135B TMC2 NDUFAF4P4 TMPRSS15 ZNF876P TADA1 CTD-2017C7.3 CFAP69 HTN1 LECT2
ABO CTD-2666L21.1 PRDM5 GJD4 ORC4 AP1B1P1 SLMAP CCDC144BP LINC02898 RPL13AP17 RP11-744K17.8 DCHS2 NXNL2 RPS3AP32 SYCP2L ZNF93 HTRA4 ZNF670-ZNF695 GPX6 RPS3P7 ZNF445 USP33 NUDT13 CTD-2339M3.1 ATP10B
ZNF441 PRMT8 TBC1D31 C12orf76 ASB4 MPPED2 RP11-407P15.1 PGM5 GPALPP1 TMEM229B ZNF808 DPY19L2P4 HUNK TRNT1 GLIPR1L2 TLL2 UNC80 NDUFS1 ZRANB3 RP11-749H20.3 MAB21L4 NME7 ZNF225 FCRL5 ZNF471
POLR1HASP RGR FBXO15 TPK1 SORCS1 OSGEPL1 RP11-153M7.3 CTD-3145H4.1 ZNF548 C4orf50 PIKFYVE TMEM182 CCNC SHC4 TMLHE KDM4C AMT LCLAT1 SPICE1 PSMD8P1 GADL1 FBXO22 TPH2 ZNF214 PRDM14
ADAMTS16 CFL1P1 ZNF562 RP5-1063M23.3 OLA1P3 TAC4 AC005477.1 ZNF141 SHISA9 CPN2 CALB1 LDHC DDHD1 ANKRD20A19P PKD1L2 APOL4 RP11-144O23.8 SLC38A6 RP11-820K3.2 AGBL1 RP11-452D2.2 XKR4 FGF13 ADAM32 PTGR2
LNPEP ALG11 SNX13 PATE4 TBC1D26 CCDC148 GLIPR1L1 ATP9B PKD1L3 CARNS1 ABHD12B SLC6A2 CHMP1B2P DUTP1 LIN7C KRT18P37 GALR1 SETMAR DRC8 APELA INTU MED15P7 FANCM KIAA2012 XRCC2
